Organism: Homo sapiens
Source: Alliance of Genome Resources disease annotations
Evidence codes: IAGP association of genotype and phenotype; IDA direct assay; IEA electronic annotation

Associated genes (5):
- ATP7A (ATPase copper transporting alpha): implicated, IAGP PMID:7842019; IAGP PMID:21208200; IAGP PMID:10739752; 3 more | implicated via orthology, IEA based on ATP7 (Dme), Atp7a (Mmu), CCC2 (Sce), atp7a (Dre), cua-1 (Cel
- ATP7B (ATPase copper transporting beta): implicated via orthology, IEA based on ATP7 (Dme), CCC2 (Sce), cua-1 (Cel)
- BTRC (beta-transducin repeat containing E3 ubiquitin protein ligase): implicated via orthology, IEA based on slmb (Dme)
- FBXW11 (F-box and WD repeat domain containing 11): implicated via orthology, IEA based on slmb (Dme)
- LOX (lysyl oxidase): implicated via orthology, IEA based on Lox (Mmu) | implicated, IDA PMID:8638917

Disease: Menkes disease
An inherited disorder of copper metabolism transmitted as an X-linked trait and characterized by the infantile onset of HYPOTHERMIA, feeding difficulties, hypotonia, SEIZURES, bony deformities, pili torti (twisted hair), and severely impaired intellectual development. Defective copper transport across plasma and endoplasmic reticulum membranes results in copper being unavailable for the synthesis of several copper containing enzymes, including PROTEIN-LYSINE 6-OXIDASE; CERULOPLASMIN; and SUPEROXIDE DISMUTASE. Pathologic changes include defects in arterial elastin, neuronal loss, and gliosis. (From Menkes, Textbook of Child Neurology, 5th ed, p125)
Identifier: DOID:1838
Synonyms: congenital hypocupremia; congenital hypocupremias; copper transport disease; kinky hair disease; kinky hair diseases; kinky hair syndrome
Parent terms: is a syndrome; is a hair disease; is a metal metabolism disorder; is a Metabolic Brain Diseases, Inborn; is a X-Linked Intellectual Developmental Disorders
